Organism: Homo sapiens
Source: miEAA, miRTarBase mature

microRNAs (2):
hsa-miR-145-5p, hsa-miR-155-5p

microRNA set: MEST
